PMC3637641-1465-9921-14-38-S1.xls-UP-REGULATED-Up-CF
Homo sapiens, Enrichr library Rummagene signatures

Study: PMC3637641
Set type: gene sets mined from supplementary tables of open-access papers
Resource: https://rummagene.com/

Labelled up (111):
- ABI1 (abl interactor 1)
- ACAA2 (acetyl-CoA acyltransferase 2)
- ACTN4 (actinin alpha 4)
- ACTR3 (actin related protein 3)
- ADM (adrenomedullin)
- AMD1 (adenosylmethionine decarboxylase 1)
- ANO1 (anoctamin 1)
- AOPEP (aminopeptidase O (putative))
- AQP9 (aquaporin 9)
- AREG (amphiregulin)
- ARHGEF7 (Rho guanine nucleotide exchange factor 7)
- ATP1B3 (ATPase Na+/K+ transporting subunit beta 3)
- B3GALT5 (beta-1,3-galactosyltransferase 5)
- BCL2A1 (BCL2 related protein A1)
- CA2 (carbonic anhydrase 2)
- CALB1 (calbindin 1)
- CAMK2D (calcium/calmodulin dependent protein kinase II delta)
- CAV1 (caveolin 1)
- CCNE2 (cyclin E2)
- CD177 (CD177 molecule)
- CD274 (CD274 molecule)
- CD36 (CD36 molecule (CD36 blood group))
- CD44 (CD44 molecule (IN blood group))
- CD69 (CD69 molecule)
- CDKN2A (cyclin dependent kinase inhibitor 2A)
- CDKN2B (cyclin dependent kinase inhibitor 2B)
- CLCA2 (chloride channel accessory 2)
- CLEC4A (C-type lectin domain family 4 member A)
- CPA3 (carboxypeptidase A3)
- CPA4 (carboxypeptidase A4)
- CSF2RB (colony stimulating factor 2 receptor subunit beta)
- CXCL10 (C-X-C motif chemokine ligand 10)
- CXCL5 (C-X-C motif chemokine ligand 5)
- CXCL6 (C-X-C motif chemokine ligand 6)
- CXCL9 (C-X-C motif chemokine ligand 9)
- CXCR2 (C-X-C motif chemokine receptor 2)
- DSC2 (desmocollin 2)
- ECHDC3 (enoyl-CoA hydratase domain containing 3)
- EGR3 (early growth response 3)
- EIF4G3 (eukaryotic translation initiation factor 4 gamma 3)
- EPHA4 (EPH receptor A4)
- EREG (epiregulin)
- FCGBP (Fc gamma binding protein)
- FCGR3A (Fc gamma receptor IIIa)
- FCGR3B (Fc gamma receptor IIIb)
- FGFBP1 (fibroblast growth factor binding protein 1)
- FGL2 (fibrinogen like 2)
- FOXN3 (forkhead box N3)
- FRMD6 (FERM domain containing 6)
- G0S2 (G0/G1 switch 2)
- GCNT3 (glucosaminyl (N-acetyl) transferase 3, mucin type)
- GJA1 (gap junction protein alpha 1)
- GRAMD2B (GRAM domain containing 2B)
- HYCC1 (hyccin PI4KA lipid kinase complex subunit 1)
- IGFBP3 (insulin like growth factor binding protein 3)
- IL1B (interleukin 1 beta)
- IL1R2 (interleukin 1 receptor type 2)
- ITSN1 (intersectin 1)
- KRT14 (keratin 14)
- KRT23 (keratin 23)
- KRT24 (keratin 24)
- KRT6A (keratin 6A)
- KRT6B (keratin 6B)
- KRT6C (keratin 6C)
- LCP2 (lymphocyte cytosolic protein 2)
- LIMK2 (LIM domain kinase 2)
- LY6D (lymphocyte antigen 6 family member D)
- LYPD3 (LY6/PLAUR domain containing 3)
- MFAP3L (microfibril associated protein 3 like)
- MMP1 (matrix metallopeptidase 1)
- MMP12 (matrix metallopeptidase 12)
- MNDA (myeloid cell nuclear differentiation antigen)
- MRC1 (mannose receptor C-type 1)
- MXD1 (MAX dimerization protein 1)
- NCCRP1 (NCCRP1, F-box associated domain containing)
- NDRG1 (N-myc downstream regulated 1)
- NEDD4L (NEDD4 like E3 ubiquitin protein ligase)
- NFAT5 (nuclear factor of activated T cells 5)
- OSM (oncostatin M)
- PAM (peptidylglycine alpha-amidating monooxygenase)
- PDZD2 (PDZ domain containing 2)
- PHACTR2 (phosphatase and actin regulator 2)
- PTHLH (parathyroid hormone like hormone)
- PTPRC (protein tyrosine phosphatase receptor type C)
- PYHIN1 (pyrin and HIN domain family member 1)
- RBM47 (RNA binding motif protein 47)
- RBPMS (RNA binding protein, mRNA processing factor)
- RGS18 (regulator of G protein signaling 18)
- RGS2 (regulator of G protein signaling 2)
- RNF149 (ring finger protein 149)
- RUNX2 (RUNX family transcription factor 2)
- SCEL (sciellin)
- SERPINB13 (serpin family B member 13)
- SH2D1B (SH2 domain containing 1B)
- SLC16A14 (solute carrier family 16 member 14)
- SLC26A4 (solute carrier family 26 member 4)
- SLC2A14 (solute carrier family 2 member 14)
- SLC2A3 (solute carrier family 2 member 3)
- SPRR2A (small proline rich protein 2A)
- SPRR2B (small proline rich protein 2B)
- SPRR2D (small proline rich protein 2D)
- SPRR2E (small proline rich protein 2E)
- SPRR2F (small proline rich protein 2F)
- SPRR2G (small proline rich protein 2G)
- SPRR3 (small proline rich protein 3)
- STRN (striatin)
- TMCC3 (transmembrane and coiled-coil domain family 3)
- TMEM45A (transmembrane protein 45A)
- TPM4 (tropomyosin 4)
- TRAPPC10 (trafficking protein particle complex subunit 10)
- TYRP1 (tyrosinase related protein 1)
